# tRNA (m1A) methyltransferase complex

Organism: Candidozyma auris
Source: Gene Ontology annotations
Aspect: cellular component
Evidence codes: IEA electronic annotation

A protein complex involved in the catalysis of the formation of the modified nucleotide 1-methyladenosine (m1A) in tRNA. In yeast, it is a heterotetramer of two subunits, Gcd10p and Gcd14p, while in bacteria and archaea it is a homotetramer.

Genes annotated directly (2):
- CJI97_004798: part of, IEA
- B9J08_004323: part of, IEA

Identifier: GO:0031515
Parent terms: is a tRNA methyltransferase complex
